# neuron fate commitment

Organism: Homo sapiens
Source: Harmonizome dataset GO Biological Process Annotations 2015
Set type: biological process

The process in which the developmental fate of a cell becomes restricted such that it will develop into a neuron. (Gene Ontology, GO_0048663)

Genes (37):
- ASCL1 (achaete-scute family bHLH transcription factor 1)
- BCL11B (BCL11 transcription factor B)
- BMP4 (bone morphogenetic protein 4)
- DLL4 (delta like canonical Notch ligand 4)
- DLX1 (distal-less homeobox 1)
- DLX2 (distal-less homeobox 2)
- EPOP (elongin BC and polycomb repressive complex 2 associated protein)
- FEZF2 (FEZ family zinc finger 2)
- FOXN4 (forkhead box N4)
- GATA2 (GATA binding protein 2)
- GBX1 (gastrulation brain homeobox 1)
- GSX1 (GS homeobox 1)
- GSX2 (GS homeobox 2)
- ID2 (inhibitor of DNA binding 2)
- IHH (Indian hedgehog signaling molecule)
- JAG2 (jagged canonical Notch ligand 2)
- LHX6 (LIM homeobox 6)
- NKX2-1 (NK2 homeobox 1)
- NOTCH1 (notch receptor 1)
- NOTCH3 (notch receptor 3)
- NRG1 (neuregulin 1)
- OLIG1 (oligodendrocyte transcription factor 1)
- OLIG2 (oligodendrocyte transcription factor 2)
- OTX2 (orthodenticle homeobox 2)
- PAX3 (paired box 3)
- PAX6 (paired box 6)
- PAX7 (paired box 7)
- PTF1A (pancreas associated transcription factor 1a)
- RBPJ (recombination signal binding protein for immunoglobulin kappa J region)
- SATB2 (SATB homeobox 2)
- SHH (sonic hedgehog signaling molecule)
- SMAD4 (SMAD family member 4)
- SOX2 (SRY-box transcription factor 2)
- TBR1 (T-box brain transcription factor 1)
- TFAP2C (transcription factor AP-2 gamma)
- TGFB2 (transforming growth factor beta 2)
- TGFBR1 (transforming growth factor beta receptor 1)

Link: http://amigo.geneontology.org/amigo/term/GO:0048663
